formation of anatomical structure: absent
Candida albicans SC5314, Candida Genome Database phenotype annotations

The development of a discrete anatomical structure.

Genes whose perturbation gives this phenotype (5):
- CYR1 (adenylate cyclase): null, homozygous diploid, competitive growth, elevated concentrations of CO2 at 37 deg, finger structure PMID:22923045
- EFG1 (KilA-N domain-containing central transcriptional regulator EFG1): null, homozygous diploid, competitive growth, elevated concentrations of CO2 at 37 deg, finger structure PMID:22923045
- RAS1 (Ras family GTPase): null, homozygous diploid, classical genetics, elevated concentrations of CO2 at 37 deg, finger structure PMID:22923045
- TEC1 (transcription factor TEC1): null, homozygous diploid, competitive growth, elevated concentrations of CO2 at 37 deg, finger structure PMID:22923045
- TPK2 (cAMP-dependent protein kinase catalytic subunit): null, homozygous diploid, competitive growth, elevated concentrations of CO2 at 37 deg, finger structure PMID:22923045
